PMC10363146-41598 2023 38681 MOESM1 ESM.pdf-493-MAFG MAFG
Homo sapiens, Enrichr library Rummagene transcription factors

Study: PMC10363146
Set type: gene sets mined from supplementary tables of open-access papers
Resource: https://rummagene.com/

Genes (30):
AKR7A2, AKR7A3, AKR7L, ASH2L, ATP6V1B2, BAG2, CCT7, CHMP1B, DPP3, ENPEP, GPD1, GPHRA, GPHRB, HINT1, INTS13, KLHL12, MAD2L1BP, MTFR1, RABGGTB, RPS3A, RRS1, SLC27A2, SLC28A1, ST13, ST13P4,
ST13P5, TIMM8A, TRIM32, TUFT1, UGCG
